Organism: Homo sapiens
Source: HGNC gene groups

Members (4):
GRIA3, GRIA2, GRIA1, GRIA4

Gene group: Glutamate ionotropic receptor AMPA type subunits (GRIA)
Identifier: HGNC group 1200
Parent terms: subgroup of Glutamate ionotropic receptors (GRI)
